Organism: Homo sapiens
Source: Enrichr library PhenGenI Association 2021
Set type: genes mapped to variants associated with a trait
Resource: https://www.ncbi.nlm.nih.gov/gap/phegeni

Genes (958):
AADAT, ABCA1, ABCA12, ABCA6, ABCB11, ABCC4, ABCG5, ABCG8, ABO, ABRA, ACADSB, ACRV1, ACTG1P13, ACTRT2, ACVRL1, ADAM23, ADAMTS12, ADAMTS9-AS2, ADAMTSL1, ADCYAP1, ADIPOR2, ADRA1B, AFTPH, AHCYP5, AK4P4,
AKR1B15, AKR1B1P6, ALDH1B1, ALDH7A1, ANGPTL8, ANKRD33, ANO3, ANP32A, AP1S3, APBB1IP, APOB, APOC1, APOE, APOL3, APOOP5, APPBP2, ARHGAP10, ARHGAP26-IT1, ARIH2P1, ARMH4, ARRDC4, ASAP3, ASB3, ASGR1, ASPA,
ASS1P10, ASS1P14, ASTN2, ATF1P1, ATG3P1, ATOSA, ATP11B, ATP12A, ATP2B1, ATP2B2, ATP5F1CP1, ATP5PBP6, ATXN2, AUTS2, B4GALT1, BANF2, BAZ1B, BBS9, BCL3, BIRC6, BLACE, BMP6, BNIP3P27, BPGM, BRAP,
BRINP1, BRINP2, BSND, BSX, BTF3P7, BTLA, BUD13, C12orf43, C12orf71, C1orf87, C1orf94, C20orf173, C3, C5orf15, CA10, CAAP1, CABS1, CACNA2D4, CADPS, CARM1, CASC18, CBLN2, CCBE1, CCDC174, CCDC192,
CCDC25, CCDC7, CCDC93, CCSER1, CCT3P1, CD180, CD200, CD24, CD47, CDC14C, CDH11, CDH2, CDHR1, CDK5P1, CDKN3, CELSR2, CENPC, CERT1, CETP, CFAP418-AS1, CHLSN, CHODL, CICP18, CILP2, CKS1BP5,
CLCNKA, CLDN17, CLEC10A, CMKLR1, CMTM6, CNEP1R1, CNOT6L, CNTNAP2, CNTNAP5, COG3, COL25A1, COL8A1, COPS5P1, CORO2B, CPA6, CPNE8, CPO, CSMD1, CSN1S1, CSNK1G3, CTNNA3, CWC22, CYB561D1, CYCSP22, CYP2U1,
CYP7A1, DAPK1, DAXX, DCDC1, DCN, DDX56, DDX6P2, DGCR5, DGKH, DHODH, DIAPH3, DLG4, DLGAP1, DMRTA1, DMXL2, DNAH11, DNAH2, DOCK4, DOCK6, DOCK7, DOK6, DOK7, DPP10, DRICH1, DUSP22,
DYNC2LI1, DYRK2, ECPAS, EDA, EDN3, EEF1A1P14, EEF1A1P22, EEF1A1P26, EFCAB13, EFL1P2, EGFLAM, EIF3LP1, EIF4BP3, EIF4BP9, ELL2P2, ELL2P4, ELP3, EMP1, EMX2, EN2, ENPEP, ENSAP2, EPHA4, EPHA7, EPHB1,
ERGIC3, ETFA, EVI5, FABP4, FABP5P10, FADS1, FADS2, FAM107B, FAM117B, FAM124B, FAM135B, FAM163A, FAM169BP, FAM177A1P1, FAM186A, FAM9C, FAP, FARS2, FBN1, FBXL17, FBXL7, FBXO15, FBXO40, FER1L4, FERD3L,
FGF12, FGFR3P2, FHIT, FICD, FMO7P, FN1, FOXN3, FPGT-TNNI3K, FRK, FRMD3, FRMD6, FRMD6-AS2, FSTL1, FTH1P11, FTH1P3, FTLP1, FTO, FUNDC2P2, FUT2, FZD6, GABRB3, GAD2, GALNT14, GALNTL6, GAPDHP24,
GAPDHP56, GAPDHP68, GARIN3P1, GAS1, GBP7, GCKR, GCLC, GCNT2, GCSAML, GFI1, GLRX3, GLULP3, GLULP5, GMIP, GNA12, GNG5P5, GOT2P1, GPAM, GPATCH11P1, GPR101, GPR20, GRHL1, GRIN2A, GRM1, GS1-600G8.3,
GSG1, GSG1L, GTF3AP5, GTSCR1, GUCY1B2, GUSBP8, HAO1, HAUS8P1, HAVCR1, HCCAT5, HCG25, HECTD4, HEPH, HERPUD1, HFE, HFM1, HGFAC, HHAT, HIGD1AP2, HIVEP1, HLA-C, HLA-DQA1, HLA-DQB1, HLA-DRA, HLA-DRB1,
HLA-DRB5, HLA-DRB9, HLX, HLX-AS1, HMGB1P13, HMGB1P46, HMGB3P31, HMGCR, HMGN2P5, HMX3, HNF1A, HNF1B, HNF4A, HNMT, HNRNPA1P47, HNRNPA1P50, HNRNPA1P57, HNRNPA1P67, HNRNPA1P74, HNRNPA3P13, HPR, HPRT1P2, HSD17B3, HSD17B7P2, HSP90AA4P,
HSP90AA6P, HSP90AB2P, HSPA8P12, HSPE1P1, HTR2A-AS1, ICA1, ICA1L, IFIH1, IGLL1, IGSF11, IGSF21, IL1RN, IL38, ILRUN, INSIG2, IRAG1, IRAG2, ITGA8, ITPK1, ITPR1, ITPR1-DT, ITPR2, JKAMPP1, KANK2, KCNE2,
KCNIP4, KCNK10, KCNK17, KCNK2, KCNK5, KCNMA1, KCNT2, KCTD12, KIAA1210, KIF21A, KLF6, KLHL13, KLHL29, KMT2A, KRT18P32, KRT18P8, KSR2, KYNU, LARGE1, LARP1, LDAH, LDLR, LEMD1, LGALS8, LHPP,
LIMCH1, LINC00184, LINC00307, LINC00310, LINC00351, LINC00458, LINC00550, LINC00558, LINC00607, LINC00636, LINC00702, LINC00861, LINC00870, LINC00900, LINC00907, LINC00929, LINC01030, LINC01049, LINC01107, LINC01121, LINC01122, LINC01132, LINC01187, LINC01267, LINC01276,
LINC01277, LINC01310, LINC01412, LINC01558, LINC01619, LINC02089, LINC02817, LINC02872, LINC03122, LIPC, LIPG, LMBR1, LMCD1-AS1, LMO7DN, LMX1A, LNX1-AS2, LOC101927402, LOC101927668, LOC101927964, LOC101928137, LOC101928335, LOC101928651, LOC101928694, LOC101928964, LOC101929307,
LOC102724766, LOC157273, LOC284930, LPIN3, LPL, LRP1B, LRP2, LRRC3B, LRRN3, LSP1P1, LTBP1, LVRN, LY86, LYRM4, M1AP, MACO1, MACROD2, MAD2L1, MAF, MAFB, MAGI1, MAML3, MAP4K4, MAPKAP1, MAPRE1P2,
MARCHF8, MAST4, MAU2, MCC, MCPH1, MED12L, MEGF10, MEGF11, MELK, MFSD6, MGAT4C, MGAT5, MID2, MIPEPP2, MIR100HG, MIR1204, MIR1258, MIR1265, MIR1289-2, MIR147A, MIR148A, MIR297, MIR3141, MIR3622A, MIR3622B,
MIR3662, MIR3681, MIR3685, MIR378C, MIR378J, MIR3974, MIR4268, MIR4277, MIR4278, MIR4422, MIR4431, MIR4445, MIR4460, MIR4475, MIR4527, MIR4633, MIR548AD, MIR548AV, MIR548BA, MIR552, MIR558, MIR587, MIR6078, MIR6082, MIR6886,
MIR7160, MIR891A, MIR921, MIR942, MKLN1, MLANA, MMP12, MMP13, MMP9, MMRN1, MNAT1, MNS1, MRPL1, MRPL11P3, MRPL3, MRPL36, MRPL42P4, MRPS10P2, MRPS31P1, MRPS36P3, MRPS5P3, MSR1, MTA3, MTARC1, MTCO3P1,
MTHFD1L, MTHFD2L, MTMR7, MTND5P3, MTSS1, MX1, MYB, MYL12B, MYLIP, MYO16, MYO3B, MYOM1, MYRFL, NAALADL2, NANOGP3, NAT2, NAV3, NCAN, NCR2, NDUFA9P1, NDUFS5P4, NELL1, NFAM1, NFE2L3, NFKB1,
NKAIN2, NKAP, NLGN4X, NMNAT1P2, NPAS2, NPC1L1, NPM1P19, NPM1P41, NR1H4, NR3C1, NRBP1, NRG3, NRXN1, NTAN1P3, NTM, NUDCD1, NUDT6, NUP153, OPCML, OPRM1, OR10N1P, OR13F1, OR1F1, OR2C1, OR51E1,
OR51M1, OR5T3, OSBPL3, OSBPL6, OTOL1, OVCH1, OVCH1-AS1, OXTR, PA2G4P2, PABPC3, PALLD, PALM2AKAP2, PAMR1, PATE1, PBX4, PCBP3, PCCB, PCDH7, PCSK9, PDE4D, PDE5A, PDGFRL, PDLIM5, PDZRN3, PELO,
PGBD3P1, PGBD3P2, PGM1, PHACTR1, PHC1, PHF20, PHF21B, PHLDB1, PHTF2, PIK3R1, PITRM1-AS1, PITX2, PKD1L3, PKNOX1, PKNOX2, PKP1, PLCG1, PLEC, PLEKHA7, PLXNA4, PNPT1P2, POC5, POLB, POLK, POLR1D,
POLR1F, POU6F2, PPARA, PPARG, PPIAP15, PPIAP7, PPM1D, PPP1R1AP2, PPP1R2P2, PPP2R3A, PRDX4P1, PRKACB, PRKCA, PSD3, PSRC1, PTEN, PTGER3, PTMAP5, PTMAP8, PTN, PTPRD, PTPRG, PTPRT, PUS7P1, PVT1,
PXDNL, PXK, PYDC2, RAB11FIP2, RAB31, RAB3GAP1, RAB9BP1, RAC1P4, RAF1, RAP2A, RAPGEF6, RASSF8, RBMS3, RBMXP1, REV1, RFC3, RGS7, RHCE, RHOXF2B, RIOK2, RIOK3P1, RMST, RNA5SP105, RNA5SP156, RNA5SP176,
RNA5SP189, RNA5SP220, RNA5SP273, RNA5SP37, RNA5SP404, RNA5SP43, RNA5SP431, RNA5SP484, RNA5SP63, RNA5SP87, RNASEH1P3, RND3, RNF150, RNU4ATAC2P, RNU6-75P, RNU6ATAC5P, RNU7-2P, RNU7-34P, RNU7-65P, RNU7-88P, RNY5P3, ROBO2, ROR1, RORA, RPA3,
RPL12P34, RPL13AP24, RPL15P15, RPL18P4, RPL18P7, RPL21P112, RPL21P44, RPL21P55, RPL23AP54, RPL23AP81, RPL24P9, RPL27AP5, RPL28P1, RPL29P26, RPL30P9, RPL31P23, RPL31P31, RPL31P32, RPL31P59, RPL34P23, RPL35AP15, RPL35P8, RPL39P21, RPL3P9, RPL41P5,
RPL5P15, RPL5P22, RPL5P6, RPL6P5, RPL7AP28, RPL7L1P4, RPL7L1P8, RPL7P13, RPL9P19, RPS17P11, RPS17P2, RPS18, RPS20P1, RPS26P51, RPS27AP11, RPS27P24, RPS27P27, RPS27P4, RPS29P6, RPS6P13, RPS6P3, RPS6P5, RPS9P3, RPSAP19, RPSAP4,
RSBN1L, RSL24D1, RYBP, S100A11P4, SAMD5, SAMM50, SASH1, SBF1P1, SBNO2, SCG2, SCUBE1, SEC11B, SEC16B, SEC63P2, SEMA5A, SEMA5B, SEMA6D, SERF1AP1, SERPINA13P, SERPINE2, SESN3, SESTD1, SGCG, SGCZ, SGMS2,
SHB, SIK3, SKAP2, SKOR2, SLC16A11, SLC16A7, SLC19A1, SLC22A1, SLC24A3, SLC25A21, SLC25A3P3, SLC25A51, SLC25A5P2, SLC25A5P9, SLC30A3, SLC30A8, SLC35F4, SLC39A8, SLC44A4, SLC6A6, SLC7A8, SLC8A1, SLIT3, SMARCA4, SMIM10,
SMIM21, SMR3A, SMUG1P1, SNORA33, SNORD123, SNX19, SNX5, SOCS5P5, SORL1, SPATA22, SPATA31H1, SPC24, SPDEF, SPMIP3, SPMIP4, SPOCK3, SPTLC3, SPTY2D1, SQOR, SSH1, SSR1P2, ST13P3, ST3GAL4, ST6GALNAC2P1, STAG1,
STARD13-AS, STEAP2-AS1, STIM1, STK10, STK38L, STXBP4, SUGP1, SULT1E1, SUMO2P4, SUMO2P5, SURF6, SUSD4, SVIL, SYBU, SYNGR2P1, SYT10, SYT17, TAFA2, TAPBP, TAS2R1, TBX18, TBX3, TCF20, TCF7L2, TCP10L3,
TDRD15, TEAD4, TEKT5, TENM2, TENM3, TENM4, TERF1P3, TEX36, TEX47, TFPT, TG, THAP12P7, THAP12P9, THEMIS3P, TIMD4, TIMM17BP1, TJP2, TLE2, TM6SF2, TMED3, TMEM114, TMEM131L, TMEM132D, TMEM60, TMEM68,
TMPRSS15, TMPRSS2, TNNI3K, TNS3, TOM1, TOMM22P6, TOMM40, TOP1, TOPORSLP, TPCN2, TPD52L1, TRAF3IP2, TRAF3IP2-AS1, TRHR, TRI-TAT2-1, TRIB1, TRIB2, TRK-CTT14-1, TRMT112P7, TRPS1, TRQ-TTG9-1, TSHZ2, TSN, TSPAN5, TTC27,
TTC28, TTC34, TTC39B, TTF2, TTLL7, TWIST2, TXNL1P1, TXNL4B, TYRP1, UBA52P6, UBA52P7, UBASH3B, UBXN2B, UBXN4, UGT1A1, UGT1A10, UGT1A3, UGT1A4, UGT1A5, UGT1A6, UGT1A7, UGT1A8, UGT1A9, UMAD1, UNC13C,
USP24, VIM-AS1, VLDLR, VN1R70P, VPS52, VWA5A, VWC2, WDFY4, WDR72, WWC2, WWOX, ZBTB18, ZCCHC8, ZFHX3, ZFP36L2, ZHX3, ZNF101, ZNF202, ZNF208, ZNF257, ZNF274, ZNF280D, ZNF286B, ZNF329, ZNF37A,
ZNF385B, ZNF385D, ZNF516, ZNF70P1, ZNF804B, ZNF827, ZPR1, ZYG11B

Set: Cholesterol
